GO term: G-quadruplex unwinding activity
Species: Sus scrofa
Database: Gene Ontology annotations
Description: Unwinding G-quadruplex structures in nucleic acids. A G-quadruplex is a specialized structure formed in DNA/RNA when sequences rich in guanine (G) assemble into a unique four-stranded arrangement.
Identifier: GO:0160225
Synonyms: G-quadruplex resolving activity; G4 unwinding activity
Parent terms: is a catalytic activity, acting on a nucleic acid
Aspect: molecular function
Evidence codes: IEA electronic annotation

Genes annotated directly: enables, IEA (5):
- DHX9 (DExH-box helicase 9)
- HLTF (helicase like transcription factor)
- BRIP1 (BRCA1 interacting helicase 1)
- PIF1 (PIF1 5'-to-3' DNA helicase)
- DDX11 (DEAD/H-box helicase 11)
